# ZNF835 (zinc finger protein 835)

Organism: Homo sapiens
Source: ChEA3 tissue library, urinary
Content: genes co-expressed with the factor in samples of this tissue

Co-expressed genes (300):
MOGAT3, GRM6, SAG, OPRD1, MYCBPAP, UQCRHL, CYP1A2, MPLKIP, RP11-270M14.1, CA6, ZBTB8B, CFAP107, AP4S1, ADGRD2, FAM227A, ZNF843, NLRP12, C2orf81, MORN3, HINFP, ZNF793, C1orf167, C5AR2, ASB18, DRC8,
BEND2, RPS6KA5, DNAAF1, P2RX5-TAX1BP3, GTF2IRD2, USP8, C3orf62, ZNF674, WDR31, CRX, TCF23, OR51E2, FBXO48, KCNA7, CTD-2521M24.4, OR7D2, DRAXIN, RP3-499B10.3, FAM221A, METTL21A, CNKSR3, PLEKHD1, RBM22P2, KIR3DX1, PRAM1,
SLC25A45, CTRC, PAAF1, GPR82, ZBTB8A, RILPL1, RP11-44F14.1, SLC19A4P, HAMP, FRRS1L, OTUD6A, AC016712.1, TSLIG3C, TMEM266, CEACAM8, TLCD2, BCAS4, CIROZ, CIMIP5, CIBAR1P2, PTGES3L, GFI1B, MPIG6B, A1BG, SLC24A4,
HNRNPA1P54, RNFT2, CSF2RA, ZNF556, USHBP1, ZNF99, ZNF26, IL12RB1, RP11-111M22.2, RPLP0P2, SLC13A5, ZNF568, ZNF829, WDR97, RP11-286N22.8, LYRM4, CCDC27, IARS2P1, ZNF774, ZNF70, RP11-1016B18.1, AL354828.1, CHST12, CCL16, IZUMO2,
RP11-310N16.1, NEK5, TAF8, MTO1, RP11-586D19.1, ZNF382, PRR23C, PSPN, RP11-483G21.3, MRPS17P1, DAND5, PCDHA9, KCTD19, ABHD1, RP1-217P22.2, FCAR, CFAP97D1, RP11-77H9.1, LRTOMT, GABPB2, EFCAB11, P2RX4, LRRD1, SCAND2P, RAD51D,
HEMK1, SSTR2, RP4-701O16.5, AMD1P4, ZNF169, DHODH, TCEANC, ZNF844, RP11-809N15.3, NPFFR1, AP006285.1, AP006285.2, TMEM239, MSANTD1, UNGP1, NKAP, TTC16, GOSR1, CTD-2206N4.4, SVOP, STRC, CEP43, DNAL1, RNF115, DZANK1,
ATP1B4, AC105339.1, ZBTB25, RILPL2, GFOD2, MS4A10, DMBT1L1, ZNF557, SCN3B, ZC3H12D, RP11-15G8.1, CTCFL, SPATA31C1, PRR27, RP11-58E21.1, ZNF891, RP11-339B9.1, ETFBKMT, POLN, BNIP3P28, SLC11A1, CD300LG, NSRP1, CASP16P, MTND2P12,
ZNF492, PCDHGA8, RP11-266L9.1, SPN, PCSK7, DNAJC5B, ZNF483, PCBD2, TCEANC2, MTND1P10, TLCD3B, FBXL18, XPNPEP3, DNAAF6, CCDC38, YWHAQP5, RP11-307A17.2, CA5A, ZNF716, LETM2, ABCB9, ZNF713, TMEM192, FCRL2, FADS6,
PXMP4, SLC26A8, TBC1D27P, RP11-229P13.2, ZNF383, AC111200.2, AACS, ZNF273, SPATA21, ZNF90P3, WBP2NL, SCAI, PINLYP, STKLD1, SLC5A5, LRCH3, HOATZ, PMCHL1, TRMT10B, UBXN2A, MPV17L, TRAPPC2, TERB1, KIN, MTND4P30,
TRIM73, SPP2, CTD-3006G17.2, RP11-169L17.3, GTF2IP11, CHST6, ZDHHC24, IZUMO1, RP11-386I23.1, SLC25A16, THAP6, TAS2R4, NCMAP, MRNIP, ST3GAL2, ELMOD3, RP11-570L14.1, RP5-859M6.1, FLJ42102, PRLHR, AP1M1, CERS5, AL049794.1, RP11-820K3.3, AC092933.4,
ZNF726, TRUB2, RP5-961K14.2, BRDT, CACNA1A, AGO3, PRSS40A, TMEM67, KCNJ14, SLC27A5, KLHL33, TMEM236, ZNF665, CDC20B, COX6B2, CNDP1, PANO1, SNX29P2, SLC36A3, CDHR4, DNAH2, CTD-3105H18.14, RPS6P20, FUT2, VENTXP4,
LAT2, HMGB1P8, ZBTB3, RPP14, SLIRP-OT1, ZNF8, RP13-130D24.1, PCDHB1, FAAP24, GMEB1, LY9, CCDC81, LRRC37A5P, CNBD2, TSPAN31, ZNF431, RFTN2, KIF6, ART3, BCL2L14, USP29, ELOCP33, AGBL2, CYP2B7P, ZNF397
